268 min post first-cleavage Ce
Caenorhabditis elegans, WormBase development annotations

The time period encompassing the 268th minute post first cleavage at 20 Centigrade with respect to Sulston's lineage tree.

Identifier: WBls:0000379
Parent terms: is a occurrent; is a C. elegans life stage occurring during gastrulation; part of gastrulating embryo Ce

Genes expressed at this stage: WBPaper00040986 (82):
- alr-1 (Homeobox ARX homolog alr-1)
- ama-1 (DNA-directed RNA polymerase II subunit RPB1)
- attf-4 (AT hook-containing protein attf-4)
- B0310.2 (C2H2-type domain-containing protein;Putative zinc finger protein B0310.2)
- C25D7.10 (TPT domain-containing protein)
- C50F7.5 (Basic proline-rich protein)
- cdc-5L (Cell division cycle 5-like protein)
- ceh-16 (Homeobox protein engrailed-like ceh-16)
- ceh-21 (Homeobox protein ceh-21)
- ceh-32 (Homeobox protein ceh-32)
- ceh-36 (Homeobox protein ceh-36)
- ceh-41 (Homeobox domain-containing protein)
- ceh-43 (Homeobox domain-containing protein;Homeobox protein ceh-43)
- ceh-6 (Homeobox protein ceh-6)
- cep-1 (Transcription factor cep-1)
- cnd-1 (Neurogenic differentiation factor 1)
- dhhc-10 (Palmitoyltransferase)
- die-1 (C2H2-type domain-containing protein)
- dpl-1 (Transcription factor dpl-1)
- dpy-31 (Zinc metalloproteinase dpy-31)
- dsl-1 (Delta-like protein dsl-1)
- eef-1A.1 (Elongation factor 1-alpha)
- egl-27 (Egg-laying defective protein 27;GATA-type domain-containing protein)
- egl-5 (Homeobox protein egl-5)
- elt-1 (GATA-type domain-containing protein;Transcription factor elt-1)
- elt-6 (Transcription factor elt-6)
- eor-1 (C2H2-type domain-containing protein;Zinc finger protein)
- F16B12.6 (DUF7747 domain-containing protein)
- F21D5.9 (C2H2-type domain-containing protein)
- fkh-4 (Forkhead box protein fkh-4)
- gadr-1 (pseudo)
- ges-1 (Gut esterase 1)
- glp-1 (glp-1/Notch intracellular domain)
- hlh-16 (BHLH domain-containing protein)
- hlh-26 (Helix-loop-helix protein 26)
- hlh-3 (Helix-loop-helix protein 3)
- hnd-1 (Hand transcription factor 1)
- lin-11 (Protein lin-11)
- lin-26 (Transcription factor lin-26)
- lin-32 (Protein lin-32)
- lin-39 (Homeobox protein lin-39)
- lsy-27 (Zinc finger protein lsy-27)
- mab-5 (Homeobox protein mab-5)
- madf-10 (MADF domain-containing protein)
- mep-1 (MOG interacting and ectopic P-granules protein 1)
- mir-57 (ncRNA)
- mnm-2 (Zinc finger protein mnm-2)
- moe-3 (CCCH-type zinc finger protein moe-3)
- myrf-2 (Myelin regulatory factor homolog 2, N-terminal)
- nfyb-1 (Nuclear transcription factor Y subunit nfyb-1)
- nhr-171 (Nuclear receptor domain-containing protein)
- nhr-2 (Nuclear hormone receptor family member nhr-2)
- nhr-23 (Nuclear hormone receptor family member nhr-23)
- nhr-25 (Nuclear hormone receptor family member nhr-25)
- nhr-49 (NR LBD domain-containing protein;Nuclear hormone receptor family member nhr-49)
- nhr-67 (Nuclear hormone receptor family member nhr-67)
- nhr-68 (NR LBD domain-containing protein;Nuclear hormone receptor family member nhr-68)
- nhr-69 (Nuclear hormone receptor family member nhr-69)
- nhr-79 (Nuclear hormone receptor family member nhr-79;Nuclear receptor domain-containing protein)
- pal-1 (Homeobox protein pal-1)
- pbrm-1 (Bromo domain-containing protein;HMG box domain-containing protein)
- pgp-3 (Multidrug resistance protein pgp-3)
- pha-4 (Defective pharyngeal development protein 4)
- pros-1 (Homeobox protein prospero homolog 1)
- R144.3 (C2H2-type domain-containing protein)
- rad-54.L2 (Helicase ARIP4;Helicase ATP-binding domain-containing protein)
- rbm-26 (C3H1-type domain-containing protein;RRM domain-containing protein)
- saeg-2 (Suppressor of activated egl-4 protein 2)
- sdz-28 (BTB domain-containing protein)
- sma-9 (Transcription factor sma-9)
- sup-37 (C2H2-type domain-containing protein)
- swsn-7 (ARID domain-containing protein;SWI/SNF chromatin remodeling complex subunit swsn-7)
- T22C8.3 (C2H2-type domain-containing protein)
- tbx-11 (Putative T-box protein 11)
- tbx-35 (T-box transcription factor tbx-35)
- tbx-8 (T-box transcription factor tbx-8)
- tbx-9 (T-box transcription factor tbx-9)
- tlp-1 (Zinc finger protein tlp-1)
- tps-2 (Alpha,alpha-trehalose-phosphate synthase;Trehalose-6-phosphate phosphatase C-terminal domain-containing protein)
- unc-130 (Forkhead box protein unc-130)
- vab-7 (Homeobox protein vab-7)
- zip-8 (bZIP transcription factor 8)
